Organism: Homo sapiens
Source: Harmonizome dataset DisGeNET Gene-Disease Associations
Set type: disease
Association: gene-disease associations curated from genetic association studies
Measurement: genetic association by data aggregation from genome-wide association and other genetic association studies

Genes (36):
- AHI1 (Abelson helper integration site 1)
- ARFGEF1 (ARF guanine nucleotide exchange factor 1)
- ARL13B (ARF like GTPase 13B)
- ARL3 (ARF like GTPase 3)
- ARMC9 (armadillo repeat containing 9)
- B9D1 (B9 domain containing 1)
- CC2D2A (coiled-coil and C2 domain containing 2A)
- CEP104 (centrosomal protein 104)
- CEP120 (centrosomal protein 120)
- CEP290 (centrosomal protein 290)
- CEP41 (centrosomal protein 41)
- COPS5 (COP9 signalosome subunit 5)
- CPLANE1 (ciliogenesis and planar polarity effector complex subunit 1)
- CSPP1 (centrosome and spindle pole associated protein 1)
- HVCN1 (hydrogen voltage gated channel 1)
- KATNIP (katanin interacting protein)
- KIAA0586 (KIAA0586)
- KIF7 (kinesin family member 7)
- LPO (lactoperoxidase)
- MKS1 (MKS transition zone complex subunit 1)
- NPHP1 (nephrocystin 1)
- OFD1 (OFD1 centriole and centriolar satellite protein)
- PDE6D (phosphodiesterase 6D)
- PIBF1 (progesterone immunomodulatory binding factor 1)
- RPGRIP1L (RPGRIP1 like)
- SUFU (SUFU negative regulator of hedgehog signaling)
- TCTN1 (tectonic family member 1)
- TCTN2 (tectonic family member 2)
- TCTN3 (tectonic family member 3)
- TMEM107 (transmembrane protein 107)
- TMEM138 (transmembrane protein 138)
- TMEM216 (transmembrane protein 216)
- TMEM231 (transmembrane protein 231)
- TMEM237 (transmembrane protein 237)
- TMEM67 (transmembrane protein 67)
- ZNF423 (zinc finger protein 423)

Gene set: Joubert Syndrome
An autosomal recessive disease that is characterized by congenital malformation of the brainstem and agenesis or hypoplasia of the cerebellar vermis leading to an abnormal respiratory pattern, nystagmus, hypotonia, ataxia, and delay in achieving motor milestones resulting from dysfunction of ciliary proteins (ciliopathy). (Human Disease Ontology, DOID_0050777)
Link: https://www.disgenet.org/browser/0/1/0/C1837713
